Organism: Mus musculus
Source: MSigDB 2026.2.Mm, GO molecular function

Members (212):
Exo1, Slfn2, Rnase2b, Ang5, Dnase1l3, N4bp1, Ddx1, Exd2, Pld3, Ago2, Rps3, Rexo5, Nme1, Rpp21, Xrcc1, Dxo, Rad50, Marf1, Dis3, Pnpt1, Xrcc4, Enpp1, Tatdn3, Mre11a, Eme1,
Dnase2a, Fastkd5, Ear2, Zc3h12c, Bivm, Rad9a, Ang, Ear1, Mlh1, Rnaseh1, Rnaset2a, Dffb, Rpp40, Polb, Neil2, Plscr1l1, Rpph1, Rag1, Trex1, Slx1b, Dclre1b, Pms2, Ankle1, Zc3h12b, Dclre1c,
Ints11, Slfn3, Dnase2b, Tatdn1, Cpsf3, Pnldc1, Cnot6, N4bp2, Snd1, Nthl1, Ang6, Pan3, Rnase4, Xrcc3, Ankzf1, Tsen2, Rprl2, Piwil1, Rida, Rad51c, Hmga1, Trir, Ear14, Ern1, Ago3,
Rpp30, Ern2, Parn, Ercc5, Pop5, Trex2, Dnase1l1, Pld6, Ppp1r8, Las1l, Smg6, Tsnax, Drosha, Ogg1, Dnase1l2, Dcp2, Rbbp8, Ybey, Mblac1, Eri2, Endou, Gen1, Xrcc5, Samhd1, Lactb2,
Noct, Rexo2, Fen1, Alkbh1, Usb1, Slfn14, Plscr2, Dbr1, Nudt16, Dna2, Pop1, Dicer1, Rpp25, Rpp14, Cnot7, Exosc10, Isg20, Ear6, Prorp, Myg1, Slfn8, Swt1, Rexo1, Xrn1, Cnot2,
Nudt16l2, Pop7, Ercc1, Endov, Aen, Exog, Pold1, Fan1, Cnot1, Apex1, Rnase6, Rnase2a, Helz2, Apex2, Ear10, Hmga2, Neil1, Setmar, Dis3l2, Isg20l2, Pde12, Mrpl44, Cnot6l, Aplf, Zranb3,
Dclre1a, Eri1, Piwil2, Polg, Aste1, Eme2, Ang2, Elac2, Nudt12, Endog, Rmrp, Rcl1, Nme5, Pole, Enpp2, Tdp2, Xrn2, Dis3l, Rprl3, Nme7, Rpp38, Slfn1, Xrcc6, Neil3, Khnyn,
Nynrin, Pld4, Rnaseh2a, Nob1, Rexo4, Zc3h12d, Uchl3, Mus81, Slfn4, Polrmt, Exo5, Rnase1, Ercc4, Enpp3, Elac1, Nme8, Dnase1, Ptbp1, Toe1, Meiob, Wrn, Rnasel, Eri3, Pop4, Ago4,
Tsen34, Supv3l1, Zc3h12a, Spo11, Rnasek, Plscr1, Ang4, Cnot8, Pan2, Rnaset2b, Mgme1, Slfn9

Set: GOMF_NUCLEASE_ACTIVITY
nuclease activity
Exact source: GO:0004518
